Organism: Homo sapiens
Source: miEAA, miRWalk GO mature

microRNAs (25):
hsa-let-7a-5p hsa-let-7b-5p hsa-let-7c-5p hsa-let-7e-5p hsa-miR-1-3p hsa-miR-148b-3p hsa-miR-181b-5p hsa-miR-186-5p hsa-miR-18a-3p hsa-miR-204-5p hsa-miR-221-3p hsa-miR-222-3p hsa-miR-25-3p hsa-miR-30a-5p hsa-miR-30c-5p hsa-miR-324-5p hsa-miR-335-5p hsa-miR-33b-5p hsa-miR-342-3p hsa-miR-378a-3p hsa-miR-423-3p hsa-miR-424-5p hsa-miR-455-3p hsa-miR-877-3p hsa-miR-9-5p

microRNA set: GO0016589 nurf complex
